HRAS
Homo sapiens, Enrichr library BioPlex 2017

Set type: proteins that physically interact with the named protein or belong to its complex
Resource: http://bioplex.hms.harvard.edu/

Genes (30):
MGST3, CD27, MTHFD2, NTRK3, DHCR24, S1PR1, TIGD5, SDC1, SLC25A41, TMEM185A, RABGGTB, VDAC3, CYP2S1, DEFB104A, SGK1, PMS1, ATG3, GJB7, HOXB5, MED21, PLCXD2, RIN1, CYP51A1, BRAF, C1QL4,
DUS4L, PCDHGC3, PRXL2B, HDHD2, DUSP22
